Organism: Homo sapiens
Source: Enrichr library DisGeNET
Set type: genes associated with a disease
Resource: https://www.disgenet.org

Genes (212):
ABCA7, ABL1, ACHE, ACMSD, ALDH1A1, ALDH1A2, ANG, ANPEP, AP5Z1, APOE, APOH, APP, ATP13A2, ATP1A3, ATP6AP2, ATP7B, ATXN2, ATXN3, ATXN7, ATXN8, BDNF, C19orf12, C9orf72, CBLL2, CCDC62,
CDR1, CHAF1A, CHAT, CHCHD2, CHM, CHMP2B, CIT, CLN3, COASY, COMT, COQ2, CP, CSF1R, CSF2, CTR9, CTSC, CYP27A1, CYP2D6, DCTN1, DDC, DMRT1, DNAH8, DNAJC12, DNAJC13, DNAJC6,
DPEP1, DRD2, EEF1A2, EIF4G1, ELK3, ELP1, EPHB1, FBXO7, FBXW7, FMR1, FOXA2, FTL, FUS, FYN, GAD2, GBA1, GCH1, GCNA, GDF15, GDNF, GFAP, GLP1R, GLUL, GRN, GSR,
GSTP1, HLA-A, HLA-B, HLA-DRB1, HMOX1, HSPA4, HSPA9, HTR2C, HTRA2, IGFALS, LAMC2, LRP2, LRRK1, LRRK2, LY6E, MAOA, MAOB, MAPKAP1, MAPT, MCF2L, MECP2, MPHOSPH6, MPZ, MT-CYB, MTG1,
MTOR, MUL1, NDUFS1, NDUFS4, NEFL, NELFE, NGF, NQO1, NR4A2, OGA, OPA1, PACRG, PANK1, PANK2, PARK7, PARP1, PDC, PDE10A, PDGFB, PDGFRB, PDYN, PENK, PHF1, PIK3R4, PINK1,
PLA2G6, PNO1, PNOC, PNPLA2, POLG, PPP1R1B, PPP2R2B, PPT1, PRKAR1B, PRKCD, PRKCG, PRKN, PRKRA, PRL, PRNP, PSEN1, PSEN2, PSG1, PSG2, PSG7, PSG8, PTBP1, PTEN, PTS, RAB39B,
RAB3GAP2, RBMS3, RGS2, RIMS2, RUNX1T1, SACM1L, SGK1, SIGMAR1, SIRT3, SLC11A2, SLC18A2, SLC20A2, SLC25A4, SLC30A10, SLC39A14, SLC6A2, SLC6A3, SMAD3, SMUG1, SNCA, SNCAIP, SNCB, SOD1, SOD2, SORL1,
SPG11, SPP1, SPR, SRRM2, STXBP1, SYNJ1, SYNM, TAC1, TAF1, TARDBP, TBC1D24, TBP, TH, THY1, TMEM240, TNF, TNS1, TOMM40, TOR1A, TP53, TPO, TREM2, TRPM7, TSPO, TWNK,
UBE2K, UBE2S, UCHL1, VCP, VPS13A, VPS13C, VPS26A, VPS29, VPS35, WDR45, XPR1, ZFPM2

Gene list: Parkinsonian Disorders
